increased rate of mitotic spindle elongation during prophase
Schizosaccharomyces pombe, PomBase single-locus phenotype annotations

A cellular process phenotype observed in the vegetative growth phase of the life cycle in which the rate, or speed, of mitotic spindle elongation is increased during miotic prophase.

Identifier: FYPO:0007959
Parent terms: is a increased rate of mitotic spindle elongation

Genes whose perturbation gives this phenotype (1):
- klp6 (kinesin-8 family plus-end directed microtubule motor Klp6): klp6delta (deletion, microscopy) PMID:24239120
